Organism: Homo sapiens
Source: CellMarker 2.0
Tissue: Arthrosis
Condition: normal

Marker genes (1):
- CD45RA: experiment (PMID 32115259)

Cell type: Effector CD4+ T cell, Arthrosis
Cell Ontology: CL:0001044
Papers: Comprehensive TCR repertoire analysis of CD4 + T-cell subsets in rheumatoid arthritis. Journal of autoimmunity 2020 (PMID 32115259)
